Orthonairovirus haemorrhagiae: curated Gene Ontology annotations
Source: UniProt-GOA
Evidence codes: EXP inferred from experiment

symbiont-mediated perturbation of host transcription (biological process, GO:0052026)
- Q2QCJ5 (Nucleoprotein): involved in, EXP PMID:23990053

symbiont-mediated suppression of host interferon-mediated signaling pathway (biological process, GO:0140886)
- Q2QCJ5: involved in, EXP PMID:23990053
